Organism: Xenopus tropicalis
Source: Alliance of Genome Resources disease annotations
Evidence codes: IEA electronic annotation

Associated genes (1):
- cog2 (component of oligomeric golgi complex 2): implicated via orthology, IEA based on COG2 (Hsa)

Disease: congenital disorder of glycosylation type IIq
A congenital disorder of glycosylation type II that has material basis in an autosomal recessive mutation of the COG2 gene on chromosome 1q42.2.
Identifier: DOID:0070269
Synonyms: CDG2Q; CDG IIq; CDGIIq; COG2-CDG; COG2-related congenital disorder of glycosylation; congenital disorder of glycosylation type 2Q
Parent terms: is a congenital disorder of glycosylation type II; is a autosomal recessive disease
